microRNA set: POP4
Species: Homo sapiens
Database: miEAA, miRTarBase mature

microRNAs (19):
hsa-miR-1178-5p, hsa-miR-1264, hsa-miR-128-3p, hsa-miR-204-5p, hsa-miR-211-5p, hsa-miR-26b-5p, hsa-miR-3156-3p, hsa-miR-3691-3p, hsa-miR-4301, hsa-miR-4480, hsa-miR-4494, hsa-miR-4499, hsa-miR-499b-5p, hsa-miR-5088-3p, hsa-miR-515-5p, hsa-miR-519e-5p, hsa-miR-532-3p, hsa-miR-6801-5p, hsa-miR-92a-3p
